Organism: Mus musculus
Source: MSigDB 2026.2.Mm, GO biological process

Members (11):
- Jak2 (Janus kinase 2)
- Elavl4 (ELAV like RNA binding protein 4)
- Arid5a (AT-rich interaction domain 5A)
- Mettl16 (methyltransferase 16, N6-methyladenosine)
- Tent4b (terminal nucleotidyltransferase 4B)
- Tent4a (terminal nucleotidyltransferase 4A)
- Larp4b (La ribonucleoprotein 4B)
- Rbm24 (RNA binding motif protein 24)
- Zfp36 (zinc finger protein 36)
- Qki (quaking, KH domain containing RNA binding)
- Stat3 (signal transducer and activator of transcription 3)

Set: GOBP_REGULATION_OF_3_UTR_MEDIATED_MRNA_STABILIZATION
regulation of 3'-UTR-mediated mRNA stabilization
Exact source: GO:1905868
